Floxuridine
Homo sapiens, Harmonizome dataset CTD Gene-Chemical Interactions

Link: http://ctdbase.org/detail.go?type=chem&acc=D005467
Set type: chemical
Association: gene-chemical associations by manual literature curation
Measurement: association by literature curation

Genes (14):
APEX1, ATR, CHEK1, CHEK2, MLH1, MSH2, MTHFR, PARP1, TIMP3, TK1, TP53, TYMS, UNG, XRCC1
